# regulation of glucocorticoid receptor signaling pathway

Organism: Homo sapiens
Source: Harmonizome dataset GO Biological Process Annotations 2023
Set type: biological process
Association: gene-biological process associations from curated gene annotations
Measurement: association by literature curation

Any process that modulates the frequency, rate or extent of glucocorticoid receptor signaling pathway. (Gene Ontology, GO_2000322)

Genes (7):
BMAL1, CLOCK, CRY1, CRY2, LMO3, PER1, PHB1

Link: http://amigo.geneontology.org/amigo/term/GO_2000322
